gga-miR-9-4-3p
Gallus gallus, miRDB v6.0

Method: targets predicted by MirTarget, scored from 50 to 100; a score above 80 is most likely real

Predicted targets, score 80 to 90 (131):
- CCNY (cyclin Y)
- TIGAR (TP53 induced glycolysis regulatory phosphatase)
- MCU (mitochondrial calcium uniporter)
- SRPK2 (SRSF protein kinase 2)
- UBE2Z (ubiquitin conjugating enzyme E2 Z)
- TCHP (trichoplein keratin filament binding)
- JUP (junction plakoglobin)
- KMT5A (lysine methyltransferase 5A)
- MTDH (metadherin)
- VSTM2A (V-set and transmembrane domain containing 2A)
- MIDEAS (mitotic deacetylase associated SANT domain protein)
- ARL5A (ADP ribosylation factor like GTPase 5A)
- SAV1 (salvador family WW domain containing protein 1)
- SMURF1 (SMAD specific E3 ubiquitin protein ligase 1)
- GPR87 (G protein-coupled receptor 87)
- PELI2 (pellino E3 ubiquitin protein ligase family member 2)
- PISD (phosphatidylserine decarboxylase)
- PASD1 (PAS domain containing 1)
- ANXA1 (annexin A1)
- RPS24 (ribosomal protein S24)
- PRMT1 (protein arginine methyltransferase 1)
- BNIP3L (BCL2 interacting protein 3 like)
- BLCAP (bladder cancer associated protein)
- DIAPH3 (diaphanous related formin 3)
- RYR3 (ryanodine receptor 3)
- MDM2 (MDM2 proto-oncogene)
- PDZD8 (PDZ domain containing 8)
- MFSD1 (major facilitator superfamily domain containing 1)
- CCDC47 (coiled-coil domain containing 47)
- RETREG1 (reticulophagy regulator 1)
- MFSD14A (major facilitator superfamily domain containing 14A)
- LRATD1 (LRAT domain containing 1)
- CDC20 (cell division cycle 20)
- LAMP1 (lysosomal associated membrane protein 1)
- CSRNP1 (cysteine and serine rich nuclear protein 1)
- TPD52L2 (tumor protein D52 like 2)
- FBXO11 (F-box protein 11)
- GLIS3 (GLIS family zinc finger 3)
- LUC7L3 (LUC7 like 3 pre-mRNA splicing factor)
- SULT (sulfotransferase)
- CDH2 (cadherin 2)
- PER2 (period circadian clock 2)
- PANX1 (pannexin 1)
- IPO5 (importin 5)
- DERL1 (derlin 1)
- RNF2 (ring finger protein 2)
- PIK3R1 (phosphoinositide-3-kinase regulatory subunit 1)
- NRXN1 (neurexin 1)
- RAP1A (RAP1A, member of RAS oncogene family)
- CBFA2T3 (CBFA2/RUNX1 translocation partner 3)
- C5orf24 (C5orf24 homolog)
- PDPN (podoplanin)
- KDM4B (lysine demethylase 4B)
- SUZ12 (SUZ12 polycomb repressive complex 2 subunit)
- FBXW2 (F-box and WD repeat domain containing 2)
- ABCC5 (ATP binding cassette subfamily C member 5)
- UBE2T (ubiquitin conjugating enzyme E2 T)
- PHTF2 (putative homeodomain transcription factor 2)
- HACD1 (3-hydroxyacyl-CoA dehydratase 1)
- SCUBE1 (signal peptide, CUB domain and EGF like domain containing 1)
- OAZ1 (ornithine decarboxylase antizyme 1)
- ATRX (ATRX, chromatin remodeler)
- FAM84B (family with sequence similarity 84 member B)
- DPYSL3 (dihydropyrimidinase like 3)
- MEX3D (mex-3 RNA binding family member D)
- NABP1 (nucleic acid binding protein 1)
- MECOM (MDS1 and EVI1 complex locus)
- TNFAIP1 (TNF alpha induced protein 1)
- GALNT9 (polypeptide N-acetylgalactosaminyltransferase 9)
- SIX5 (SIX homeobox 5)
- PCNX1 (pecanex 1)
- AUTS2 (activator of transcription and developmental regulator AUTS2)
- SLC6A20 (solute carrier family 6 member 20)
- PRLHL (prolactin releasing hormone like)
- LIN52 (lin-52 DREAM MuvB core complex component)
- ACSS2 (acyl-CoA synthetase short chain family member 2)
- KBTBD11 (kelch repeat and BTB domain containing 11)
- PTPN13 (protein tyrosine phosphatase, non-receptor type 13)
- GYG2 (glycogenin 2)
- GZMK (granzyme K)
- COPS2 (COP9 signalosome subunit 2)
- RRP1B (ribosomal RNA processing 1B)
- CXCL14 (C-X-C motif chemokine ligand 14)
- FAM120C (family with sequence similarity 120C)
- PTPN21 (protein tyrosine phosphatase non-receptor type 21)
- PDS5B (PDS5 cohesin associated factor B)
- RELL1 (RELT like 1)
- PLPPR4 (phospholipid phosphatase related 4)
- AKAP1 (A-kinase anchoring protein 1)
- HCCS (holocytochrome c synthase)
- VDAC1 (voltage dependent anion channel 1)
- STC1 (stanniocalcin 1)
- YTHDF1 (YTH N6-methyladenosine RNA binding protein 1)
- TRIM36 (tripartite motif containing 36)
- TERF2IP (TERF2 interacting protein)
- DHCR24 (24-dehydrocholesterol reductase)
- ALKBH5 (alkB, alkylation repair homolog 5 (E. coli))
- ADAM23 (ADAM metallopeptidase domain 23)
- BIN1 (bridging integrator 1)
- CERT1 (ceramide transporter 1)
- PAN3 (poly(A) specific ribonuclease subunit PAN3)
- PCDH7 (protocadherin 7)
- DIS3L2 (DIS3 like 3'-5' exoribonuclease 2)
- SHMT1 (serine hydroxymethyltransferase 1)
- ZCCHC2 (zinc finger CCHC-type containing 2)
- SOS2 (SOS Ras/Rho guanine nucleotide exchange factor 2)
- MCCC2L (methylcrotonoyl-Coenzyme A carboxylase 2-like)
- N4BP2L1 (NEDD4 binding protein 2 like 1)
- ARNTL2 (aryl hydrocarbon receptor nuclear translocator-like 2)
- DCP1A (decapping mRNA 1A)
- CYLD (CYLD lysine 63 deubiquitinase)
- TXNRD2 (thioredoxin reductase 2)
- SLC30A4 (solute carrier family 30 member 4)
- MAGI1 (membrane associated guanylate kinase, WW and PDZ domain containing 1)
- ESYT2 (extended synaptotagmin 2)
- BCAR3 (BCAR3 adaptor protein, NSP family member)
- PBX3 (PBX homeobox 3)
- TMEM170B (transmembrane protein 170B)
- KDM7A (lysine demethylase 7A)
- YOD1 (YOD1 deubiquitinase)
- TBC1D15 (TBC1 domain family member 15)
- CCDC173 (coiled-coil domain containing 173)
- ERICH5 (glutamate rich 5)
- C21orf91 (C21orf91 homolog)
- IGSF3 (immunoglobulin superfamily member 3)
- LIMA1 (LIM domain and actin binding 1)
- NTRK3 (neurotrophic receptor tyrosine kinase 3)
- LGR5 (leucine rich repeat containing G protein-coupled receptor 5)
- ZFHX4 (zinc finger homeobox 4)
- DAZAP1 (DAZ associated protein 1)
- ARL8B (ADP ribosylation factor like GTPase 8B)

Predicted targets, score 90 to 100 (70):
- ACTL6A (actin like 6A)
- AGFG1 (ArfGAP with FG repeats 1)
- ANLN (anillin actin binding protein)
- AP3M1 (adaptor related protein complex 3 mu 1 subunit)
- ARFIP1 (ADP ribosylation factor interacting protein 1)
- ARL4A (ADP ribosylation factor like GTPase 4A)
- CBLB (Cbl proto-oncogene B)
- CCSER1 (coiled-coil serine rich protein 1)
- CMTM3 (CKLF like MARVEL transmembrane domain containing 3)
- CNOT6 (CCR4-NOT transcription complex subunit 6)
- CTSC (cathepsin C)
- CUX1 (cut like homeobox 1)
- CYB5A (cytochrome b5 type A)
- CYP1B1 (cytochrome P450 family 1 subfamily B member 1)
- DLG1 (discs large MAGUK scaffold protein 1)
- DMD (dystrophin)
- EIF5A2 (eukaryotic translation initiation factor 5A2)
- ELOVL6 (ELOVL fatty acid elongase 6)
- EMILIN2 (elastin microfibril interfacer 2)
- FBXO28 (F-box protein 28)
- FBXW11 (F-box and WD repeat domain containing 11)
- FIGN (fidgetin, microtubule severing factor)
- FLRT2 (fibronectin leucine rich transmembrane protein 2)
- GABRA1 (gamma-aminobutyric acid type A receptor alpha1 subunit)
- HID1 (HID1 domain containing)
- HIPK3 (homeodomain interacting protein kinase 3)
- HNRNPA2B1 (heterogeneous nuclear ribonucleoprotein A2/B1)
- ITGB1 (integrin subunit beta 1)
- JAZF1 (JAZF zinc finger 1)
- KCNB2 (potassium voltage-gated channel subfamily B member 2)
- LRRTM1 (leucine rich repeat transmembrane neuronal 1)
- MFF (mitochondrial fission factor)
- MICU2 (mitochondrial calcium uptake 2)
- MRPS36 (mitochondrial ribosomal protein S36)
- MYH10 (myosin, heavy chain 10, non-muscle)
- NPAS2 (neuronal PAS domain protein 2)
- NPTN (neuroplastin)
- NUFIP2 (NUFIP2, FMR1 interacting protein 2)
- ONECUT2 (one cut homeobox 2)
- PCDH9 (protocadherin 9)
- PLCH1 (phospholipase C eta 1)
- PODXL (podocalyxin like)
- RAB39A (RAB39A, member RAS oncogene family)
- RAP2A (RAP2A, member of RAS oncogene family)
- RBMS3 (RNA binding motif single stranded interacting protein 3)
- RBPJ (recombination signal binding protein for immunoglobulin kappa J region)
- REST (RE1 silencing transcription factor)
- SESN3 (sestrin 3)
- SFR1 (SWI5 dependent homologous recombination repair protein 1)
- SLC17A5 (solute carrier family 17 member 5)
- SLC38A2 (solute carrier family 38 member 2)
- SMURF2 (SMAD specific E3 ubiquitin protein ligase 2)
- SPOPL (speckle type BTB/POZ protein like)
- STAG2 (stromal antigen 2)
- STIM2 (stromal interaction molecule 2)
- STK24 (serine/threonine kinase 24)
- STRN (striatin)
- TCEA1 (transcription elongation factor A1)
- TFAP2B (transcription factor AP-2 beta)
- TMEM182 (transmembrane protein 182)
- TMEM38B (transmembrane protein 38B)
- TNKS2 (tankyrase 2)
- TNPO1 (transportin 1)
- TRABD2B (TraB domain containing 2B)
- UBR3 (ubiquitin protein ligase E3 component n-recognin 3 (putative))
- USP14 (ubiquitin specific peptidase 14)
- UXS1 (UDP-glucuronate decarboxylase 1)
- WWTR1 (WW domain containing transcription regulator 1)
- YIPF5 (Yip1 domain family member 5)
- ZSWIM6 (zinc finger SWIM-type containing 6)

Transcript models since retired from RefSeq, score 80 or more (103):
XM_015277901 XM_004944560 XM_015278755 XM_015277890 XM_015286426 XM_003642718 XM_004940506 XM_015278762 XM_015296316 XM_004940502 XM_015293177 XM_004940510 XM_004940505 XM_015276326 XM_015301620 XM_015280438 XM_015276923 XM_015276499 XM_015286425 XM_015292386 XM_015295632 XM_015286428 XM_015294376 XM_015298706 XM_015276328
XM_015276501 XM_015287300 XM_015286424 XM_419230 XM_015284938 XM_015283378 XM_015287295 XM_015287301 XM_015278741 XM_015274308 XM_004947756 XM_015284942 XM_416181 XM_015288213 XM_015295634 XM_015277891 XM_015277684 XM_015278750 XM_015281260 XM_015286432 XM_015289873 XM_015280830 XM_015278667 XM_015286429 XM_015280807
XM_015288982 XM_015276503 XM_015281331 XM_015287298 XM_015277612 XM_015284940 XM_003641316 XM_015295127 XM_015280834 XM_015293595 XM_015278826 XM_001234280 XM_015282663 XM_015278017 XM_015287299 XM_015289427 XM_015280829 XM_015285284 XM_003642478 XM_015295126 XM_015289428 XM_015300792 XM_416948 XM_004940500 XM_015280831
XM_015286430 XM_015286431 XM_015284939 XM_015284671 XM_015284941 XM_015287292 XM_015284937 XM_015287293 XM_015287297 XM_015278744 XM_015280269 XM_015277887 XM_015295638 XM_015287296 XM_015276330 XM_015287294 XM_003642717 XM_004940501 XM_015276500 XM_004939917 XM_015295639 XM_015278020 XM_015285285 XM_015301618 XM_015280833
XM_015276502 XM_015284730 XM_015281327
